Organism: Homo sapiens
Source: ChEA3 tissue library, heart
Content: genes co-expressed with the factor in samples of this tissue

Co-expressed genes (300):
NR4A1, EGR2, EGR1, ZNF331, FOSB, NR4A3, DUSP2, ASTL, RP11-5P18.10, ZG16, ATF3, DNAJB1, FOS, OTUD1, ZFP36, BCAS2, RPS15AP16, LINC02572, TRIM74, CSRNP1, KLF4, DUSP1, CD83, SELE, BNIPL,
ZFAND2A, HSPH1, ADH7, RPL32P1, RP11-383F6.1, SLC6A1, OTUD7A, PPP1R15A, HADHAP1, JUNB, HSPA1B, GOLGA8J, CXCL2, HSPA1A, GIPC2, HSP90AA1, TECRP1, GEM, CD180, SLC19A2, CHMP4BP1, TP53TG5, DNAJA4, MCL1, ERICH4,
JUN, DUSP8, RP11-460E7.8, CH507-42P11.8, CLK1, RGS1, SIRT4, FUT1, LAG3, ADCYAP1R1, BHLHE40, AOC2, KLK14, AC007325.1, BAG3, BPIFB4, CHGB, SLC5A4, FN3K, RP11-641C17.2, BTG2, KRT8P41, EOLA1, C11orf96, LTBP4,
PTGS2, DNAJB4, TAMALIN, USP2, NRARP, GRIN3A, TSPYL2, RP11-327P2.7, RET, CYP1A1, RHOB, CXCR2, HLA-DPA1, DNAJB6, BIRC3, SMTN, CTD-2521M24.13, DHRS12, GCH1, RP11-344N10.4, FAHD2CP, SNHG28, UBC, HEYL, CYS1,
OPHN1, UBE2D1, ZNF658B, TENT5A, CNTN3, CX3CL1, RPS6KL1, FGL2, DLL1, HBEGF, ILKAP, USP9YP21, PIGA, POMZP3, BEST1, ATP6V1F, IGSF10, CCL4, KCNMB2, SHANK3, EFCC1, ANKRD29, GZF1, PTGER4, IFI44,
PCDHB4, CH17-296N19.1, MYO15B, COL15A1, TOB1, GPAT3, FCGR2C, NFKBIZ, HMGN2P19, NFIL3, RGS2, RP11-309L24.4, PRKAG2, PFKFB2, SKIC8, RPL35P6, RETREG1, HSPA6, POM121L7P, FAM43A, CLEC1A, LMX1B, HLA-DRA, AC055733.1, AC023271.1,
ZNF251, CPA3, LCP2, ZFP36L2, PRR32, LMBRD1, CH25H, UGT2A3P7, KLRF1, UBE2B, STOM, PLXDC1, DPT, SLC25A30, SIK1, CHORDC1, CD74, JAML, SCML1, DCN, MPC1, RND1, ASB15, JUND, SCN4B,
RP11-631M6.2, FAM9A, AMY2B, EGR3, TTYH2, AC132008.1, MAFF, TC2N, ECHDC2, DNAJC27, ZC3H12A, RPL7P49, CA8, CLEC9A, AGAP5, CLDND1, CD34, HES4, SLC35G3, HSF4, APBB3, CNNM4, ECRG4, RP11-166B2.1, LCNL1,
CH507-9B2.1, CCN1, CCN5, ECM2, TDRD10, EIF1B, NPIPB11, FOSL2, CD36, ZFAND5, NRN1, HLA-DMA, ICOS, GOLGA8N, DPY19L2P1, GAD2, TCIM, GPR3, SOX7, MINDY2, CR848007.2, CPNE4, LRRC14B, ABRA, WASH7P,
BTNL8, NR0B2, TIPARP, PLA2G5, CLMN, PTGDS, MS4A2, GSN, SDC4, PADI4, CREB5, CPLX1, KLHL7, SDHD, HSPD1, CEACAM3, RP11-110I1.5, ADAM33, MYH7B, KLKB1, IER2, C5orf58, IGIP, CDH23, GOT2,
RASSF1, SMCO1, N4BP2L1, SECTM1, GSAP, HLA-DPB1, NDUFAF4, FATE1, ZNF385B, TRIM52, NOD2, PRMT9, APOLD1, CSF1R, CTSO, AC093838.4, SLED1, SH3RF2, MPZ, SOX10, RP5-1052I5.2, RP11-814E24.1, PPTC7, ANK1, RP11-686D22.10,
PMP22, CLEC4F, SUCLG2, NDUFA10, VSIG2, MICU3, CTD-2026D20.3, F8A2, CASP12, MROH5, CAV2, CTLA4, CDK18, ATP1A3, HHATL, MX2, GPR4, CLDN12, STAG3L4, DDX53, SH3KBP1, IER5, PDE8A, ITPRIP, CBFA2T3

Transcription factor: NR4A2 (nuclear receptor subfamily 4 group A member 2)
